GO term: platelet-derived growth factor beta-receptor activity
Species: Macaca mulatta
Database: Gene Ontology annotations
Description: Combining with platelet-derived growth factor isoform PDGF-BB or PDGF-AB to initiate a change in cell activity.
Identifier: GO:0005019
Synonyms: PDGF beta-receptor activity
Parent terms: is a platelet-derived growth factor receptor activity
Aspect: molecular function
Evidence codes: IBA biological aspect of ancestor; IEA electronic annotation

Genes annotated directly (1):
- PDGFRB (platelet derived growth factor receptor beta): enables, IBA; IEA
